Organism: Homo sapiens
Source: Human Phenotype Ontology gene annotations

Genes with this phenotype in their diseases (2):
- KDM2B (lysine demethylase 2B): neurodevelopmental disorder with congenital cardiac defects and variable renal and ocular abnormalities (OMIM:621474, 2/8)
- TCTN3 (tectonic family member 3): Orofaciodigital syndrome type 4 (ORPHA:2753, occasional)

Phenotype: Absent crus of helix
Continuum between the tragus and ascending helix, without any evidence of a posterior extension (crus) towards the concha.
Identifier: HP:0011255
Synonyms: Helix, crus, absent
Parent terms: is a Abnormality of the crus of the helix
